Organism: Homo sapiens
Source: ChEA3 tissue library, ovary
Content: genes co-expressed with the factor in samples of this tissue

Co-expressed genes (300):
VDAC3, POLR2C, TMEM203, RAN, PLPBP, SRSF9, FAM241B, PHB1, DENR, RPL27, MRPL15, CCT7, EIF4EBP1, SNRPB, CS, SLC25A3, PSMA1, SAE1, PSMC3, POLDIP2, CCT2, TPD52L2, ERAL1, UNG, CIAPIN1,
CCNB1, MRPS7, TIMM10, H2AZ1, UBE2Z, TUBA1C, PSMB7, RPSA2, TK1, RPL8, ATP6V1E1, MAD2L2, PRMT5, CDCA8, ZWINT, XRCC6, DAP3, CDC20, EIF3J, TMEM177, NME1, SUPT4H1, CUEDC2, RRS1, MLF2,
RUVBL2, YDJC, SMG8, JAGN1, TMEM70, CDK4, GFER, SLC35B2, RAB5IF, SNAPIN, KIF2C, USP10, EXOSC4, PSMA5, RP11-408P14.1, MRPL16, LSM1, AAAS, MKRN2, PA2G4, NLE1, CORT, YARS2, CCT4, SNRPC,
NMT1, SSRP1, ATP5F1B, PSMB4, METAP1, RAE1, MICOS13, CENPH, PIP4P1, MRPL37, DGCR6L, NDUFB10, NT5C, CIAO1, PSMA7, EMC8, THAP1, C19orf73, AAGAB, C8orf82, COPS3, NDUFS3, C11orf98, PFN1, DCTN3,
SHMT2, BTF3, PSMA4, CSTF2, RPL4, TNFRSF12A, WDR5, FDX2, HMCES, KNSTRN, RPS2, SLC3A2, TMX2, DDX56, MED19, RRP36, RPL6, AURKA, RNF167, MRPL49, MRPL11, PPP2CA, VDAC2, MRTO4, SF3B4,
BANF1, TBCE, PRDX1, UBE2T, RCC1, HNRNPF, TLCD1, RP1-89D4.1, ENOPH1, RFC5, DNAJC8, CCT5, SMARCD1, FEN1, MRPS27, XTBD1, TMEM256, FAM131C, PNP, YKT6, HNRNPAB, GLRX3, CDCA5, RPS19BP1, MRPL38,
KPNA2, C9orf40, UTP18, TPM3, RAD51, MANBAL, EIF3D, SRP68, BOD1, C8orf58, IMPDH2, NUDC, WDR77, SFXN1, YWHAH, DNTTIP1, NME2, EIF5A, ECHS1, POLE4, IMMT, CIAO2B, AC019050.1, RP11-73M18.2, CHTF8,
JPT1, GRB2, NHP2, AURKAIP1, STOML2, RNPS1, PPIH, RPL18, SLX9, INTS14, NIP7, ATP5MC2, OVCA2, UTP4, ZDHHC5, DPM1, RPL24P2, GNPDA1, VTI1B, RALB, RALY, PRPS1, KARS1, CTPS1, SNRPA,
HINT2, RCE1, MANEAL, MTX1, CDC25C, USP39, TUBG1, SDHB, HNRNPM, RP11-630I5.1, UBE2C, ZNF581, MRFAP1, YIF1A, TRAPPC1, NFKBIL1, HNRNPL, LRRC59, MTFP1, SGTA, PSME3, VDAC1, FABP5P7, WRAP53, AIMP2,
CNIH1, PARK7, MAPRE1, TSN, DCUN1D5, RER1, FUCA2, PSMD7, TUBB4B, TSR1, PTBP1, PSMB1, CCDC137, AC007969.5, RUVBL1, ATF4, NAE1, RPL19, HMBS, RPS10, CTD-2073O6.1, TWNK, PRPF4, JPT2, NUTF2,
MTERF3, PPIL1, NUP37, SNU13, ASH2L, TALDO1, TRIP13, HNRNPDL, RPLP0, SLC52A2, NOL11, RP11-849F2.10, SYNGR3, ENTR1, MRPS2, DARS2, CHLSN, PYM1, GLO1, NPM1, RAB1B, PPIAP29, CDK2, UCHL1, HMGN2,
RPL23AP97, DHRS13, NUDT2, METTL1, PKMYT1, LAMTOR1, MRPL2, NUP54, GINS2, SSNA1, MTCH2, UBE2S, ATP5F1E, GOLGA7, MKKS, SENP3, SNF8, PFDN1, GAPDH, RP11-48B14.1, PTPA, PITHD1, TEX261, SNRNP25, SACK1G

Transcription factor: BRF2 (BRF2 general transcription factor IIIB subunit)
